BCAP31 (Homo sapiens): relations recorded in MSigDB transcription factor motif sets

BCAP31 has its expression controlled by HSF1; HSF2; PAX4; RFX1; SP1.